axis elongation
Macaca mulatta, Gene Ontology annotations

The developmental growth that results in the elongation of a line that defines polarity or symmetry in an anatomical structure.

Identifier: GO:0003401
Parent terms: is a developmental growth involved in morphogenesis
Child terms with annotated genes: branch elongation of an epithelium (2)
Aspect: biological process
Evidence codes: IEA electronic annotation

Genes annotated directly (2):
- PRICKLE1 (prickle planar cell polarity protein 1): involved in, IEA
- NKD1 (NKD inhibitor of WNT signaling pathway 1): involved in, IEA

Further genes annotated to more specific terms (2):
SOX9, FGF1
